Organism: Homo sapiens
Source: miEAA, KEGG mature

microRNAs (1345):
hsa-let-7a-2-3p, hsa-let-7a-3p, hsa-let-7a-5p, hsa-let-7b-3p, hsa-let-7b-5p, hsa-let-7c-3p, hsa-let-7c-5p, hsa-let-7d-5p, hsa-let-7e-5p, hsa-let-7f-1-3p, hsa-let-7f-2-3p, hsa-let-7f-5p, hsa-let-7g-3p, hsa-let-7g-5p, hsa-let-7i-5p, hsa-miR-1-3p, hsa-miR-100-3p, hsa-miR-100-5p, hsa-miR-103a-2-5p, hsa-miR-103a-3p, hsa-miR-106a-3p, hsa-miR-106a-5p, hsa-miR-106b-3p, hsa-miR-106b-5p, hsa-miR-107,
hsa-miR-10a-3p, hsa-miR-10a-5p, hsa-miR-10b-3p, hsa-miR-10b-5p, hsa-miR-1178-5p, hsa-miR-1180-3p, hsa-miR-1180-5p, hsa-miR-1185-1-3p, hsa-miR-1185-2-3p, hsa-miR-1193, hsa-miR-1200, hsa-miR-1206, hsa-miR-1207-5p, hsa-miR-122-3p, hsa-miR-122-5p, hsa-miR-1224-3p, hsa-miR-1224-5p, hsa-miR-1225-3p, hsa-miR-1225-5p, hsa-miR-1226-3p, hsa-miR-1227-3p, hsa-miR-1227-5p, hsa-miR-1228-3p, hsa-miR-1229-3p, hsa-miR-122b-5p,
hsa-miR-1233-3p, hsa-miR-1233-5p, hsa-miR-1234-3p, hsa-miR-1237-3p, hsa-miR-1237-5p, hsa-miR-1238-5p, hsa-miR-124-3p, hsa-miR-124-5p, hsa-miR-1243, hsa-miR-1245b-5p, hsa-miR-1247-3p, hsa-miR-1247-5p, hsa-miR-1248, hsa-miR-1250-5p, hsa-miR-1252-3p, hsa-miR-1255a, hsa-miR-1255b-5p, hsa-miR-1256, hsa-miR-1257, hsa-miR-125a-3p, hsa-miR-125a-5p, hsa-miR-125b-2-3p, hsa-miR-125b-5p, hsa-miR-1260a, hsa-miR-1260b,
hsa-miR-1262, hsa-miR-1266-5p, hsa-miR-1268a, hsa-miR-1268b, hsa-miR-127-5p, hsa-miR-1270, hsa-miR-1271-5p, hsa-miR-1272, hsa-miR-1273h-3p, hsa-miR-1273h-5p, hsa-miR-1276, hsa-miR-1277-5p, hsa-miR-1278, hsa-miR-128-3p, hsa-miR-1283, hsa-miR-1285-3p, hsa-miR-1285-5p, hsa-miR-1286, hsa-miR-129-5p, hsa-miR-1292-3p, hsa-miR-1295b-3p, hsa-miR-1296-5p, hsa-miR-1297, hsa-miR-1301-3p, hsa-miR-1301-5p,
hsa-miR-1303, hsa-miR-1304-3p, hsa-miR-1306-5p, hsa-miR-1307-3p, hsa-miR-130a-3p, hsa-miR-130b-3p, hsa-miR-130b-5p, hsa-miR-132-3p, hsa-miR-1324, hsa-miR-134-3p, hsa-miR-1343-3p, hsa-miR-135b-3p, hsa-miR-137-3p, hsa-miR-138-2-3p, hsa-miR-139-3p, hsa-miR-139-5p, hsa-miR-140-3p, hsa-miR-140-5p, hsa-miR-141-3p, hsa-miR-141-5p, hsa-miR-142-3p, hsa-miR-142-5p, hsa-miR-143-3p, hsa-miR-143-5p, hsa-miR-145-3p,
hsa-miR-1468-5p, hsa-miR-146a-5p, hsa-miR-146b-5p, hsa-miR-148a-3p, hsa-miR-148a-5p, hsa-miR-148b-3p, hsa-miR-149-3p, hsa-miR-149-5p, hsa-miR-150-3p, hsa-miR-150-5p, hsa-miR-151a-3p, hsa-miR-153-3p, hsa-miR-153-5p, hsa-miR-154-5p, hsa-miR-155-5p, hsa-miR-15a-3p, hsa-miR-15a-5p, hsa-miR-15b-5p, hsa-miR-16-2-3p, hsa-miR-16-5p, hsa-miR-17-3p, hsa-miR-17-5p, hsa-miR-181a-5p, hsa-miR-181b-5p, hsa-miR-181c-5p,
hsa-miR-181d-5p, hsa-miR-182-3p, hsa-miR-182-5p, hsa-miR-1827, hsa-miR-183-5p, hsa-miR-185-5p, hsa-miR-186-3p, hsa-miR-186-5p, hsa-miR-188-3p, hsa-miR-18a-3p, hsa-miR-18a-5p, hsa-miR-18b-3p, hsa-miR-18b-5p, hsa-miR-1908-3p, hsa-miR-1908-5p, hsa-miR-190a-3p, hsa-miR-191-5p, hsa-miR-1910-3p, hsa-miR-1910-5p, hsa-miR-1914-5p, hsa-miR-1915-3p, hsa-miR-1915-5p, hsa-miR-192-5p, hsa-miR-193a-3p, hsa-miR-193a-5p,
hsa-miR-193b-3p, hsa-miR-193b-5p, hsa-miR-195-3p, hsa-miR-195-5p, hsa-miR-196a-3p, hsa-miR-196a-5p, hsa-miR-196b-3p, hsa-miR-197-3p, hsa-miR-1972, hsa-miR-1976, hsa-miR-198, hsa-miR-19a-3p, hsa-miR-19a-5p, hsa-miR-19b-1-5p, hsa-miR-19b-2-5p, hsa-miR-19b-3p, hsa-miR-200a-3p, hsa-miR-202-3p, hsa-miR-203b-3p, hsa-miR-204-5p, hsa-miR-205-3p, hsa-miR-2052, hsa-miR-208a-3p, hsa-miR-208a-5p, hsa-miR-208b-3p,
hsa-miR-208b-5p, hsa-miR-20a-3p, hsa-miR-20a-5p, hsa-miR-20b-3p, hsa-miR-20b-5p, hsa-miR-21-5p, hsa-miR-210-3p, hsa-miR-210-5p, hsa-miR-211-3p, hsa-miR-211-5p, hsa-miR-2110, hsa-miR-2113, hsa-miR-2114-3p, hsa-miR-2114-5p, hsa-miR-2116-3p, hsa-miR-2116-5p, hsa-miR-212-5p, hsa-miR-214-5p, hsa-miR-215-5p, hsa-miR-216a-3p, hsa-miR-216a-5p, hsa-miR-216b-3p, hsa-miR-218-1-3p, hsa-miR-218-2-3p, hsa-miR-218-5p,
hsa-miR-219a-1-3p, hsa-miR-219b-5p, hsa-miR-22-3p, hsa-miR-22-5p, hsa-miR-221-3p, hsa-miR-221-5p, hsa-miR-222-3p, hsa-miR-224-5p, hsa-miR-2276-3p, hsa-miR-2278, hsa-miR-2355-5p, hsa-miR-2392, hsa-miR-23a-3p, hsa-miR-23b-3p, hsa-miR-24-3p, hsa-miR-2467-3p, hsa-miR-25-3p, hsa-miR-25-5p, hsa-miR-2681-3p, hsa-miR-2681-5p, hsa-miR-2682-5p, hsa-miR-26a-1-3p, hsa-miR-26a-2-3p, hsa-miR-26a-5p, hsa-miR-26b-5p,
hsa-miR-27a-3p, hsa-miR-27a-5p, hsa-miR-27b-3p, hsa-miR-2861, hsa-miR-296-3p, hsa-miR-297, hsa-miR-29a-3p, hsa-miR-29a-5p, hsa-miR-29b-2-5p, hsa-miR-29b-3p, hsa-miR-29c-3p, hsa-miR-300, hsa-miR-301a-3p, hsa-miR-301b-3p, hsa-miR-302a-3p, hsa-miR-302a-5p, hsa-miR-302b-3p, hsa-miR-302b-5p, hsa-miR-302c-3p, hsa-miR-302c-5p, hsa-miR-302d-3p, hsa-miR-302d-5p, hsa-miR-302e, hsa-miR-3064-3p, hsa-miR-3064-5p,
hsa-miR-3065-3p, hsa-miR-3065-5p, hsa-miR-3074-3p, hsa-miR-3074-5p, hsa-miR-30a-3p, hsa-miR-30a-5p, hsa-miR-30b-3p, hsa-miR-30b-5p, hsa-miR-30c-1-3p, hsa-miR-30c-2-3p, hsa-miR-30c-5p, hsa-miR-30d-5p, hsa-miR-30e-3p, hsa-miR-30e-5p, hsa-miR-31-5p, hsa-miR-3116, hsa-miR-3117-3p, hsa-miR-3119, hsa-miR-3120-5p, hsa-miR-3122, hsa-miR-3123, hsa-miR-3124-3p, hsa-miR-3125, hsa-miR-3126-3p, hsa-miR-3126-5p,
hsa-miR-3127-5p, hsa-miR-3128, hsa-miR-3135b, hsa-miR-3138, hsa-miR-3140-5p, hsa-miR-3141, hsa-miR-3142, hsa-miR-3143, hsa-miR-3144-3p, hsa-miR-3146, hsa-miR-3150b-3p, hsa-miR-3152-3p, hsa-miR-3156-3p, hsa-miR-3156-5p, hsa-miR-3157-3p, hsa-miR-3157-5p, hsa-miR-3158-3p, hsa-miR-3159, hsa-miR-3160-3p, hsa-miR-3163, hsa-miR-3165, hsa-miR-3166, hsa-miR-3167, hsa-miR-3168, hsa-miR-3169,
hsa-miR-3170, hsa-miR-3173-3p, hsa-miR-3174, hsa-miR-3176, hsa-miR-3178, hsa-miR-3180, hsa-miR-3180-3p, hsa-miR-3180-5p, hsa-miR-3182, hsa-miR-3187-3p, hsa-miR-3187-5p, hsa-miR-3188, hsa-miR-3190-5p, hsa-miR-3192-5p, hsa-miR-3194-3p, hsa-miR-3196, hsa-miR-3199, hsa-miR-32-3p, hsa-miR-32-5p, hsa-miR-3200-3p, hsa-miR-3200-5p, hsa-miR-3202, hsa-miR-320a-3p, hsa-miR-320b, hsa-miR-323a-5p,
hsa-miR-323b-5p, hsa-miR-324-3p, hsa-miR-324-5p, hsa-miR-325, hsa-miR-328-3p, hsa-miR-328-5p, hsa-miR-329-5p, hsa-miR-330-3p, hsa-miR-330-5p, hsa-miR-331-3p, hsa-miR-335-3p, hsa-miR-335-5p, hsa-miR-338-3p, hsa-miR-338-5p, hsa-miR-339-3p, hsa-miR-339-5p, hsa-miR-33a-3p, hsa-miR-33a-5p, hsa-miR-340-3p, hsa-miR-340-5p, hsa-miR-342-3p, hsa-miR-346, hsa-miR-34a-5p, hsa-miR-34b-3p, hsa-miR-34b-5p,
hsa-miR-3529-5p, hsa-miR-3605-3p, hsa-miR-3605-5p, hsa-miR-3609, hsa-miR-361-3p, hsa-miR-361-5p, hsa-miR-3612, hsa-miR-3613-3p, hsa-miR-3614-5p, hsa-miR-3615, hsa-miR-3616-3p, hsa-miR-3617-5p, hsa-miR-3618, hsa-miR-3622a-3p, hsa-miR-3622b-3p, hsa-miR-3622b-5p, hsa-miR-363-3p, hsa-miR-363-5p, hsa-miR-3649, hsa-miR-3650, hsa-miR-3652, hsa-miR-3654, hsa-miR-365a-5p, hsa-miR-365b-5p, hsa-miR-3660,
hsa-miR-3662, hsa-miR-3663-3p, hsa-miR-3663-5p, hsa-miR-3664-3p, hsa-miR-3664-5p, hsa-miR-3665, hsa-miR-3666, hsa-miR-3667-3p, hsa-miR-3667-5p, hsa-miR-367-3p, hsa-miR-367-5p, hsa-miR-3672, hsa-miR-3674, hsa-miR-3675-3p, hsa-miR-3675-5p, hsa-miR-3677-5p, hsa-miR-3678-3p, hsa-miR-3678-5p, hsa-miR-3679-3p, hsa-miR-3680-3p, hsa-miR-3681-3p, hsa-miR-3686, hsa-miR-3689a-3p, hsa-miR-3689b-3p, hsa-miR-3689c,
hsa-miR-3689d, hsa-miR-369-3p, hsa-miR-3691-3p, hsa-miR-3691-5p, hsa-miR-3692-3p, hsa-miR-371a-5p, hsa-miR-371b-5p, hsa-miR-372-3p, hsa-miR-372-5p, hsa-miR-373-3p, hsa-miR-373-5p, hsa-miR-374a-3p, hsa-miR-374a-5p, hsa-miR-374b-3p, hsa-miR-374b-5p, hsa-miR-374c-5p, hsa-miR-377-5p, hsa-miR-378a-3p, hsa-miR-378a-5p, hsa-miR-378c, hsa-miR-379-3p, hsa-miR-379-5p, hsa-miR-380-3p, hsa-miR-381-3p, hsa-miR-382-3p,
hsa-miR-382-5p, hsa-miR-383-3p, hsa-miR-383-5p, hsa-miR-384, hsa-miR-3907, hsa-miR-3910, hsa-miR-3912-3p, hsa-miR-3913-5p, hsa-miR-3915, hsa-miR-3916, hsa-miR-3919, hsa-miR-3920, hsa-miR-3921, hsa-miR-3924, hsa-miR-3925-3p, hsa-miR-3926, hsa-miR-3927-3p, hsa-miR-3928-3p, hsa-miR-3929, hsa-miR-3934-3p, hsa-miR-3934-5p, hsa-miR-3936, hsa-miR-3940-3p, hsa-miR-3943, hsa-miR-3944-5p,
hsa-miR-3945, hsa-miR-3960, hsa-miR-3973, hsa-miR-3976, hsa-miR-409-3p, hsa-miR-409-5p, hsa-miR-410-5p, hsa-miR-411-3p, hsa-miR-411-5p, hsa-miR-412-3p, hsa-miR-421, hsa-miR-422a, hsa-miR-423-3p, hsa-miR-423-5p, hsa-miR-424-5p, hsa-miR-425-5p, hsa-miR-4251, hsa-miR-4252, hsa-miR-4253, hsa-miR-4257, hsa-miR-4260, hsa-miR-4262, hsa-miR-4263, hsa-miR-4264, hsa-miR-4268,
hsa-miR-4270, hsa-miR-4271, hsa-miR-4272, hsa-miR-4274, hsa-miR-4275, hsa-miR-4279, hsa-miR-4282, hsa-miR-4284, hsa-miR-4285, hsa-miR-4286, hsa-miR-4289, hsa-miR-4290, hsa-miR-4293, hsa-miR-4295, hsa-miR-4297, hsa-miR-4300, hsa-miR-4301, hsa-miR-4305, hsa-miR-4306, hsa-miR-4311, hsa-miR-4312, hsa-miR-4316, hsa-miR-4317, hsa-miR-4318, hsa-miR-432-3p,
hsa-miR-432-5p, hsa-miR-4324, hsa-miR-4325, hsa-miR-4328, hsa-miR-4329, hsa-miR-433-3p, hsa-miR-4330, hsa-miR-4421, hsa-miR-4423-5p, hsa-miR-4427, hsa-miR-4428, hsa-miR-4430, hsa-miR-4432, hsa-miR-4433a-3p, hsa-miR-4433a-5p, hsa-miR-4433b-5p, hsa-miR-4435, hsa-miR-4436b-3p, hsa-miR-4436b-5p, hsa-miR-4438, hsa-miR-4441, hsa-miR-4443, hsa-miR-4444, hsa-miR-4446-3p, hsa-miR-4448,
hsa-miR-4451, hsa-miR-4454, hsa-miR-4455, hsa-miR-4456, hsa-miR-4457, hsa-miR-4458, hsa-miR-4463, hsa-miR-4464, hsa-miR-4465, hsa-miR-4466, hsa-miR-4468, hsa-miR-4470, hsa-miR-4473, hsa-miR-4474-3p, hsa-miR-4474-5p, hsa-miR-4476, hsa-miR-4477a, hsa-miR-4477b, hsa-miR-4478, hsa-miR-4479, hsa-miR-4481, hsa-miR-4482-3p, hsa-miR-4484, hsa-miR-4485-5p, hsa-miR-4486,
hsa-miR-4487, hsa-miR-4488, hsa-miR-4490, hsa-miR-4493, hsa-miR-4494, hsa-miR-4496, hsa-miR-4499, hsa-miR-449c-5p, hsa-miR-4500, hsa-miR-4501, hsa-miR-4504, hsa-miR-4505, hsa-miR-4506, hsa-miR-450a-1-3p, hsa-miR-450a-2-3p, hsa-miR-450b-5p, hsa-miR-4510, hsa-miR-4518, hsa-miR-4519, hsa-miR-451b, hsa-miR-452-3p, hsa-miR-452-5p, hsa-miR-4520-2-3p, hsa-miR-4520-3p, hsa-miR-4522,
hsa-miR-4524a-3p, hsa-miR-4524a-5p, hsa-miR-4524b-3p, hsa-miR-4524b-5p, hsa-miR-4526, hsa-miR-4528, hsa-miR-4529-5p, hsa-miR-4531, hsa-miR-4533, hsa-miR-4534, hsa-miR-4536-5p, hsa-miR-4537, hsa-miR-454-3p, hsa-miR-455-3p, hsa-miR-455-5p, hsa-miR-4632-5p, hsa-miR-4635, hsa-miR-4638-5p, hsa-miR-4642, hsa-miR-4644, hsa-miR-4645-3p, hsa-miR-4645-5p, hsa-miR-4646-3p, hsa-miR-4648, hsa-miR-4649-3p,
hsa-miR-4649-5p, hsa-miR-4650-3p, hsa-miR-4650-5p, hsa-miR-4653-3p, hsa-miR-4653-5p, hsa-miR-4654, hsa-miR-4659a-5p, hsa-miR-4659b-5p, hsa-miR-4661-3p, hsa-miR-4666a-3p, hsa-miR-4666a-5p, hsa-miR-4668-3p, hsa-miR-4668-5p, hsa-miR-4670-3p, hsa-miR-4673, hsa-miR-4676-3p, hsa-miR-4677-3p, hsa-miR-4677-5p, hsa-miR-4679, hsa-miR-4680-5p, hsa-miR-4682, hsa-miR-4683, hsa-miR-4684-3p, hsa-miR-4684-5p, hsa-miR-4685-5p,
hsa-miR-4687-3p, hsa-miR-4689, hsa-miR-4691-3p, hsa-miR-4693-5p, hsa-miR-4694-5p, hsa-miR-4695-3p, hsa-miR-4695-5p, hsa-miR-4696, hsa-miR-4697-5p, hsa-miR-4698, hsa-miR-4699-3p, hsa-miR-4701-3p, hsa-miR-4701-5p, hsa-miR-4704-3p, hsa-miR-4705, hsa-miR-4707-3p, hsa-miR-4708-3p, hsa-miR-4708-5p, hsa-miR-4710, hsa-miR-4711-3p, hsa-miR-4711-5p, hsa-miR-4714-3p, hsa-miR-4714-5p, hsa-miR-4716-5p, hsa-miR-4717-3p,
hsa-miR-4717-5p, hsa-miR-4719, hsa-miR-4720-5p, hsa-miR-4722-3p, hsa-miR-4722-5p, hsa-miR-4724-5p, hsa-miR-4725-3p, hsa-miR-4725-5p, hsa-miR-4726-3p, hsa-miR-4727-5p, hsa-miR-4728-5p, hsa-miR-4729, hsa-miR-4730, hsa-miR-4731-3p, hsa-miR-4731-5p, hsa-miR-4735-3p, hsa-miR-4735-5p, hsa-miR-4736, hsa-miR-4738-3p, hsa-miR-4740-5p, hsa-miR-4742-3p, hsa-miR-4742-5p, hsa-miR-4743-5p, hsa-miR-4745-5p, hsa-miR-4746-3p,
hsa-miR-4747-5p, hsa-miR-4748, hsa-miR-4749-3p, hsa-miR-4751, hsa-miR-4755-3p, hsa-miR-4755-5p, hsa-miR-4756-3p, hsa-miR-4757-5p, hsa-miR-4758-5p, hsa-miR-4759, hsa-miR-4760-5p, hsa-miR-4761-5p, hsa-miR-4763-3p, hsa-miR-4763-5p, hsa-miR-4764-3p, hsa-miR-4766-3p, hsa-miR-4766-5p, hsa-miR-4768-3p, hsa-miR-4768-5p, hsa-miR-4769-3p, hsa-miR-4769-5p, hsa-miR-4770, hsa-miR-4771, hsa-miR-4774-5p, hsa-miR-4775,
hsa-miR-4777-5p, hsa-miR-4779, hsa-miR-4782-3p, hsa-miR-4784, hsa-miR-4786-3p, hsa-miR-4786-5p, hsa-miR-4787-3p, hsa-miR-4789-5p, hsa-miR-4790-3p, hsa-miR-4793-3p, hsa-miR-4794, hsa-miR-4795-3p, hsa-miR-4796-3p, hsa-miR-4797-3p, hsa-miR-4797-5p, hsa-miR-4798-3p, hsa-miR-4799-3p, hsa-miR-4801, hsa-miR-4802-5p, hsa-miR-4803, hsa-miR-483-3p, hsa-miR-484, hsa-miR-485-3p, hsa-miR-485-5p, hsa-miR-486-3p,
hsa-miR-487a-3p, hsa-miR-488-3p, hsa-miR-490-3p, hsa-miR-491-5p, hsa-miR-493-3p, hsa-miR-493-5p, hsa-miR-494-3p, hsa-miR-494-5p, hsa-miR-495-3p, hsa-miR-495-5p, hsa-miR-496, hsa-miR-497-3p, hsa-miR-497-5p, hsa-miR-498-5p, hsa-miR-499a-5p, hsa-miR-499b-5p, hsa-miR-5002-3p, hsa-miR-5002-5p, hsa-miR-5003-3p, hsa-miR-5004-3p, hsa-miR-5004-5p, hsa-miR-5006-3p, hsa-miR-5007-5p, hsa-miR-5008-3p, hsa-miR-5009-3p,
hsa-miR-500a-3p, hsa-miR-500a-5p, hsa-miR-501-3p, hsa-miR-501-5p, hsa-miR-5010-3p, hsa-miR-5011-5p, hsa-miR-502-3p, hsa-miR-502-5p, hsa-miR-503-5p, hsa-miR-504-3p, hsa-miR-504-5p, hsa-miR-5047, hsa-miR-505-3p, hsa-miR-505-5p, hsa-miR-506-3p, hsa-miR-506-5p, hsa-miR-507, hsa-miR-508-3p, hsa-miR-508-5p, hsa-miR-5087, hsa-miR-5088-3p, hsa-miR-5089-3p, hsa-miR-5089-5p, hsa-miR-5093, hsa-miR-510-3p,
hsa-miR-510-5p, hsa-miR-511-5p, hsa-miR-512-3p, hsa-miR-512-5p, hsa-miR-513a-3p, hsa-miR-513a-5p, hsa-miR-513b-3p, hsa-miR-513b-5p, hsa-miR-513c-3p, hsa-miR-513c-5p, hsa-miR-514b-5p, hsa-miR-515-5p, hsa-miR-517-5p, hsa-miR-5186, hsa-miR-5189-5p, hsa-miR-518a-5p, hsa-miR-518d-5p, hsa-miR-518e-5p, hsa-miR-518f-5p, hsa-miR-5192, hsa-miR-5196-5p, hsa-miR-5197-5p, hsa-miR-519a-3p, hsa-miR-519a-5p, hsa-miR-519b-3p,
hsa-miR-519b-5p, hsa-miR-519c-3p, hsa-miR-519c-5p, hsa-miR-519d-3p, hsa-miR-519d-5p, hsa-miR-519e-5p, hsa-miR-520a-3p, hsa-miR-520a-5p, hsa-miR-520b-3p, hsa-miR-520c-3p, hsa-miR-520c-5p, hsa-miR-520d-3p, hsa-miR-520d-5p, hsa-miR-520e-3p, hsa-miR-520f-3p, hsa-miR-520g-3p, hsa-miR-520h, hsa-miR-522-5p, hsa-miR-523-5p, hsa-miR-524-5p, hsa-miR-525-5p, hsa-miR-526a-5p, hsa-miR-526b-3p, hsa-miR-526b-5p, hsa-miR-527,
hsa-miR-539-5p, hsa-miR-541-3p, hsa-miR-542-3p, hsa-miR-543, hsa-miR-544a, hsa-miR-544b, hsa-miR-545-3p, hsa-miR-545-5p, hsa-miR-548a-3p, hsa-miR-548a-5p, hsa-miR-548ab, hsa-miR-548ac, hsa-miR-548ad-5p, hsa-miR-548ae-3p, hsa-miR-548ae-5p, hsa-miR-548ag, hsa-miR-548ah-3p, hsa-miR-548ah-5p, hsa-miR-548ai, hsa-miR-548aj-3p, hsa-miR-548ak, hsa-miR-548am-3p, hsa-miR-548am-5p, hsa-miR-548an, hsa-miR-548ap-5p,
hsa-miR-548aq-3p, hsa-miR-548aq-5p, hsa-miR-548ar-3p, hsa-miR-548ar-5p, hsa-miR-548as-5p, hsa-miR-548at-5p, hsa-miR-548au-5p, hsa-miR-548av-3p, hsa-miR-548av-5p, hsa-miR-548aw, hsa-miR-548ay-5p, hsa-miR-548az-3p, hsa-miR-548b-5p, hsa-miR-548ba, hsa-miR-548bb-3p, hsa-miR-548bb-5p, hsa-miR-548c-3p, hsa-miR-548c-5p, hsa-miR-548d-3p, hsa-miR-548d-5p, hsa-miR-548e-3p, hsa-miR-548f-3p, hsa-miR-548g-3p, hsa-miR-548h-3p, hsa-miR-548h-5p,
hsa-miR-548i, hsa-miR-548j-3p, hsa-miR-548j-5p, hsa-miR-548k, hsa-miR-548l, hsa-miR-548m, hsa-miR-548o-5p, hsa-miR-548p, hsa-miR-548s, hsa-miR-548w, hsa-miR-548x-3p, hsa-miR-548y, hsa-miR-548z, hsa-miR-550b-2-5p, hsa-miR-552-3p, hsa-miR-555, hsa-miR-556-3p, hsa-miR-556-5p, hsa-miR-557, hsa-miR-5571-3p, hsa-miR-5571-5p, hsa-miR-5572, hsa-miR-558, hsa-miR-5580-3p, hsa-miR-5581-3p,
hsa-miR-5581-5p, hsa-miR-5582-3p, hsa-miR-5582-5p, hsa-miR-5586-3p, hsa-miR-5588-3p, hsa-miR-5588-5p, hsa-miR-5589-3p, hsa-miR-5589-5p, hsa-miR-559, hsa-miR-5590-3p, hsa-miR-5591-5p, hsa-miR-561-3p, hsa-miR-562, hsa-miR-567, hsa-miR-5681a, hsa-miR-5688, hsa-miR-5690, hsa-miR-5691, hsa-miR-5692a, hsa-miR-5693, hsa-miR-5695, hsa-miR-5696, hsa-miR-5697, hsa-miR-5698, hsa-miR-5699-3p,
hsa-miR-570-5p, hsa-miR-5702, hsa-miR-5704, hsa-miR-5705, hsa-miR-576-5p, hsa-miR-577, hsa-miR-578, hsa-miR-5787, hsa-miR-580-3p, hsa-miR-581, hsa-miR-583, hsa-miR-584-5p, hsa-miR-585-3p, hsa-miR-588, hsa-miR-589-3p, hsa-miR-589-5p, hsa-miR-590-3p, hsa-miR-592, hsa-miR-593-3p, hsa-miR-596, hsa-miR-605-3p, hsa-miR-606, hsa-miR-6071, hsa-miR-6074, hsa-miR-6077,
hsa-miR-6081, hsa-miR-6086, hsa-miR-6088, hsa-miR-609, hsa-miR-6090, hsa-miR-612, hsa-miR-6126, hsa-miR-6127, hsa-miR-6129, hsa-miR-6130, hsa-miR-6131, hsa-miR-6133, hsa-miR-6134, hsa-miR-615-3p, hsa-miR-616-5p, hsa-miR-6165, hsa-miR-619-5p, hsa-miR-620, hsa-miR-622, hsa-miR-623, hsa-miR-624-5p, hsa-miR-625-3p, hsa-miR-627-5p, hsa-miR-629-3p, hsa-miR-633,
hsa-miR-634, hsa-miR-636, hsa-miR-637, hsa-miR-640, hsa-miR-641, hsa-miR-642a-3p, hsa-miR-642b-3p, hsa-miR-643, hsa-miR-644a, hsa-miR-648, hsa-miR-6499-3p, hsa-miR-6499-5p, hsa-miR-650, hsa-miR-6500-3p, hsa-miR-6501-3p, hsa-miR-6501-5p, hsa-miR-6502-3p, hsa-miR-6502-5p, hsa-miR-6504-3p, hsa-miR-6504-5p, hsa-miR-6506-5p, hsa-miR-6508-5p, hsa-miR-6509-3p, hsa-miR-651-3p, hsa-miR-651-5p,
hsa-miR-6510-3p, hsa-miR-6511a-5p, hsa-miR-6511b-5p, hsa-miR-6512-3p, hsa-miR-6513-5p, hsa-miR-6514-3p, hsa-miR-6515-3p, hsa-miR-6516-5p, hsa-miR-652-3p, hsa-miR-652-5p, hsa-miR-653-5p, hsa-miR-654-5p, hsa-miR-655-3p, hsa-miR-657, hsa-miR-658, hsa-miR-659-3p, hsa-miR-659-5p, hsa-miR-660-3p, hsa-miR-661, hsa-miR-663a, hsa-miR-663b, hsa-miR-664a-5p, hsa-miR-665, hsa-miR-671-5p, hsa-miR-6715a-3p,
hsa-miR-6716-5p, hsa-miR-6717-5p, hsa-miR-6719-3p, hsa-miR-6720-3p, hsa-miR-6720-5p, hsa-miR-6721-5p, hsa-miR-6722-5p, hsa-miR-6726-5p, hsa-miR-6727-3p, hsa-miR-6728-3p, hsa-miR-6729-3p, hsa-miR-6729-5p, hsa-miR-6730-3p, hsa-miR-6730-5p, hsa-miR-6731-5p, hsa-miR-6732-3p, hsa-miR-6734-3p, hsa-miR-6735-3p, hsa-miR-6735-5p, hsa-miR-6736-3p, hsa-miR-6736-5p, hsa-miR-6737-3p, hsa-miR-6738-3p, hsa-miR-6740-3p, hsa-miR-6741-3p,
hsa-miR-6742-3p, hsa-miR-6743-3p, hsa-miR-6743-5p, hsa-miR-6744-3p, hsa-miR-6744-5p, hsa-miR-6745, hsa-miR-6747-3p, hsa-miR-6748-3p, hsa-miR-675-5p, hsa-miR-6752-3p, hsa-miR-6754-3p, hsa-miR-6754-5p, hsa-miR-6755-3p, hsa-miR-6758-5p, hsa-miR-6759-3p, hsa-miR-676-3p, hsa-miR-676-5p, hsa-miR-6760-3p, hsa-miR-6760-5p, hsa-miR-6761-5p, hsa-miR-6763-3p, hsa-miR-6764-3p, hsa-miR-6764-5p, hsa-miR-6765-3p, hsa-miR-6768-3p,
hsa-miR-6769a-3p, hsa-miR-6769a-5p, hsa-miR-6769b-5p, hsa-miR-6771-3p, hsa-miR-6772-3p, hsa-miR-6772-5p, hsa-miR-6773-3p, hsa-miR-6776-3p, hsa-miR-6776-5p, hsa-miR-6778-3p, hsa-miR-6778-5p, hsa-miR-6779-5p, hsa-miR-6780a-3p, hsa-miR-6780a-5p, hsa-miR-6780b-5p, hsa-miR-6782-5p, hsa-miR-6783-3p, hsa-miR-6784-5p, hsa-miR-6785-5p, hsa-miR-6787-3p, hsa-miR-6787-5p, hsa-miR-6788-5p, hsa-miR-6789-3p, hsa-miR-6790-3p, hsa-miR-6791-3p,
hsa-miR-6793-3p, hsa-miR-6796-3p, hsa-miR-6799-5p, hsa-miR-6800-3p, hsa-miR-6801-3p, hsa-miR-6804-3p, hsa-miR-6804-5p, hsa-miR-6805-3p, hsa-miR-6806-5p, hsa-miR-6807-5p, hsa-miR-6808-5p, hsa-miR-6809-5p, hsa-miR-6810-3p, hsa-miR-6811-3p, hsa-miR-6811-5p, hsa-miR-6813-3p, hsa-miR-6816-5p, hsa-miR-6817-3p, hsa-miR-6817-5p, hsa-miR-6818-3p, hsa-miR-6818-5p, hsa-miR-6819-3p, hsa-miR-6821-3p, hsa-miR-6821-5p, hsa-miR-6822-3p,
hsa-miR-6823-3p, hsa-miR-6823-5p, hsa-miR-6824-3p, hsa-miR-6825-5p, hsa-miR-6826-3p, hsa-miR-6827-3p, hsa-miR-6827-5p, hsa-miR-6828-3p, hsa-miR-6828-5p, hsa-miR-6829-3p, hsa-miR-6829-5p, hsa-miR-6830-3p, hsa-miR-6830-5p, hsa-miR-6831-5p, hsa-miR-6833-3p, hsa-miR-6834-5p, hsa-miR-6836-3p, hsa-miR-6837-3p, hsa-miR-6837-5p, hsa-miR-6838-5p, hsa-miR-6840-3p, hsa-miR-6841-5p, hsa-miR-6843-3p, hsa-miR-6844, hsa-miR-6845-3p,
hsa-miR-6846-5p, hsa-miR-6847-3p, hsa-miR-6847-5p, hsa-miR-6848-3p, hsa-miR-6848-5p, hsa-miR-6849-3p, hsa-miR-6851-3p, hsa-miR-6851-5p, hsa-miR-6852-5p, hsa-miR-6853-3p, hsa-miR-6855-5p, hsa-miR-6856-3p, hsa-miR-6856-5p, hsa-miR-6857-3p, hsa-miR-6858-3p, hsa-miR-6858-5p, hsa-miR-6859-5p, hsa-miR-6860, hsa-miR-6861-5p, hsa-miR-6862-5p, hsa-miR-6864-3p, hsa-miR-6865-3p, hsa-miR-6868-3p, hsa-miR-6868-5p, hsa-miR-6869-5p,
hsa-miR-6870-3p, hsa-miR-6871-5p, hsa-miR-6872-3p, hsa-miR-6873-3p, hsa-miR-6875-3p, hsa-miR-6875-5p, hsa-miR-6876-5p, hsa-miR-6877-3p, hsa-miR-6878-3p, hsa-miR-6878-5p, hsa-miR-6879-5p, hsa-miR-6880-5p, hsa-miR-6881-3p, hsa-miR-6882-3p, hsa-miR-6882-5p, hsa-miR-6883-5p, hsa-miR-6884-5p, hsa-miR-6885-3p, hsa-miR-6885-5p, hsa-miR-6886-3p, hsa-miR-6888-3p, hsa-miR-6888-5p, hsa-miR-6889-3p, hsa-miR-6890-3p, hsa-miR-6890-5p,
hsa-miR-6891-5p, hsa-miR-6892-3p, hsa-miR-6892-5p, hsa-miR-6893-5p, hsa-miR-6894-3p, hsa-miR-6894-5p, hsa-miR-6895-3p, hsa-miR-7-5p, hsa-miR-7106-5p, hsa-miR-7107-5p, hsa-miR-7108-5p, hsa-miR-711, hsa-miR-7110-3p, hsa-miR-7111-3p, hsa-miR-7112-3p, hsa-miR-7113-5p, hsa-miR-7114-3p, hsa-miR-7150, hsa-miR-7151-3p, hsa-miR-7152-5p, hsa-miR-7153-5p, hsa-miR-7154-3p, hsa-miR-7155-5p, hsa-miR-7156-3p, hsa-miR-7157-3p,
hsa-miR-7158-3p, hsa-miR-7159-3p, hsa-miR-7159-5p, hsa-miR-7160-5p, hsa-miR-7161-3p, hsa-miR-744-3p, hsa-miR-744-5p, hsa-miR-758-5p, hsa-miR-759, hsa-miR-760, hsa-miR-761, hsa-miR-764, hsa-miR-765, hsa-miR-766-3p, hsa-miR-766-5p, hsa-miR-767-3p, hsa-miR-767-5p, hsa-miR-769-3p, hsa-miR-769-5p, hsa-miR-7703, hsa-miR-7843-3p, hsa-miR-7843-5p, hsa-miR-7844-5p, hsa-miR-7847-3p, hsa-miR-7851-3p,
hsa-miR-7854-3p, hsa-miR-7855-5p, hsa-miR-7856-5p, hsa-miR-7974, hsa-miR-7975, hsa-miR-7977, hsa-miR-802, hsa-miR-8052, hsa-miR-8054, hsa-miR-8055, hsa-miR-8057, hsa-miR-8060, hsa-miR-8061, hsa-miR-8063, hsa-miR-8064, hsa-miR-8067, hsa-miR-8068, hsa-miR-8069, hsa-miR-8070, hsa-miR-8071, hsa-miR-8072, hsa-miR-8073, hsa-miR-8075, hsa-miR-8076, hsa-miR-8081,
hsa-miR-8082, hsa-miR-8083, hsa-miR-8085, hsa-miR-8485, hsa-miR-873-3p, hsa-miR-874-3p, hsa-miR-874-5p, hsa-miR-875-3p, hsa-miR-875-5p, hsa-miR-876-3p, hsa-miR-876-5p, hsa-miR-877-3p, hsa-miR-877-5p, hsa-miR-887-5p, hsa-miR-888-3p, hsa-miR-889-5p, hsa-miR-891a-3p, hsa-miR-892a, hsa-miR-892b, hsa-miR-892c-3p, hsa-miR-892c-5p, hsa-miR-920, hsa-miR-92a-1-5p, hsa-miR-92a-2-5p, hsa-miR-92a-3p,
hsa-miR-92b-3p, hsa-miR-92b-5p, hsa-miR-93-3p, hsa-miR-93-5p, hsa-miR-935, hsa-miR-937-5p, hsa-miR-938, hsa-miR-939-3p, hsa-miR-940, hsa-miR-941, hsa-miR-942-3p, hsa-miR-944, hsa-miR-95-5p, hsa-miR-9500, hsa-miR-96-5p, hsa-miR-98-3p, hsa-miR-98-5p, hsa-miR-99a-5p, hsa-miR-99b-3p, hsa-miR-99b-5p

microRNA set: Ribosome
